Organism: Homo sapiens
Source: MSigDB 2026.2.Hs, positional gene sets

Members (24):
PDE4DIPP4, NBPF26, RUMY2, MTIF2P1, RPL22P6, H3P4, UBE2D4P3, ENSG00000295994, NBPF8, ENSG00000295970, FCGR1BP, RNVU1-4, SRGAP2-AS1, H2BP1, RNVU1-19, PDE4DIPP2, PPIAL4A, NOTCH2NLR, LINC02798, LINC01691, PFN1P2, SRGAP2C, EMBP1, LINC00623

Set: chr1p11
Ensembl 116 genes in cytogenetic band chr1p11
Exact source: Ensembl 116 human gene annotation on the GRCh38.p14 reference chromosomes only.
